# chronic obstructive pulmonary disease

Organism: Homo sapiens
Source: Harmonizome dataset DISEASES Experimental Gene-Disease Association Evidence Scores
Set type: disease
Association: gene-disease associations by integrating evidence from experimental studies
Measurement: genetic association by data aggregation from genome-wide association and other genetic association studies

Genes (133):
- GSTCD (glutathione S-transferase C-terminal domain containing)
- INTS12 (integrator complex subunit 12)
- MFAP2 (microfibril associated protein 2)
- TNS1 (tensin 1)
- TWIST2 (twist family bHLH transcription factor 2)
- FAM13A (family with sequence similarity 13 member A)
- HTR4 (5-hydroxytryptamine receptor 4)
- CCDC38 (coiled-coil domain containing 38)
- CFDP1 (chromatin remodeling protein CFDP1)
- ADAM19 (ADAM metallopeptidase domain 19)
- ZKSCAN3 (zinc finger with KRAB and SCAN domains 3)
- ZSCAN31 (zinc finger and SCAN domain containing 31)
- NCR3 (natural cytotoxicity triggering receptor 3)
- ADGRG6 (adhesion G protein-coupled receptor G6)
- RAB4B (RAB4B, member RAS oncogene family)
- ARMC2 (armadillo repeat containing 2)
- LINC02869 (long independently transcribed non-coding RNA 2869)
- SPATA9 (spermatogenesis associated 9)
- MRPS6 (mitochondrial ribosomal protein S6)
- MECOM (MDS1 and EVI1 complex locus)
- FTO (FTO alpha-ketoglutarate dependent dioxygenase)
- PTCH1 (patched 1)
- PID1 (phosphotyrosine interaction domain containing 1)
- DMRTB1 (DMRT like family B with proline rich C-terminal 1)
- ASB1 (ankyrin repeat and SOCS box containing 1)
- DAAM2 (dishevelled associated activator of morphogenesis 2)
- LDB2 (LIM domain binding 2)
- HYKK (hydroxylysine kinase)
- THSD4 (thrombospondin type 1 domain containing 4)
- CD96 (CD96 molecule)
- OR5V1 (olfactory receptor family 5 subfamily V member 1)
- HHIP (hedgehog interacting protein)
- ARHGEF38 (Rho guanine nucleotide exchange factor 38)
- MSH6 (mutS homolog 6)
- PBX2 (PBX homeobox 2)
- CHRNA5 (cholinergic receptor nicotinic alpha 5 subunit)
- WWOX (WW domain containing oxidoreductase)
- TSPYL4 (TSPY like 4)
- CDYL (chromodomain Y like)
- TSPYL1 (TSPY like 1)
- CDC123 (cell division cycle 123)
- ST8SIA2 (ST8 alpha-N-acetyl-neuraminide alpha-2,8-sialyltransferase 2)
- PLCE1 (phospholipase C epsilon 1)
- ANXA5 (annexin A5)
- RBM19 (RNA binding motif protein 19)
- TET2 (tet methylcytosine dioxygenase 2)
- NOTCH4 (notch receptor 4)
- CCDC91 (coiled-coil domain containing 91)
- BICD1 (BICD cargo adaptor 1)
- LY6G6F (lymphocyte antigen 6 family member G6F)
- PCDH8 (protocadherin 8)
- DCDC2 (doublecortin domain containing 2)
- ADCY2 (adenylate cyclase 2)
- SPATA13 (spermatogenesis associated 13)
- NT5DC1 (5'-nucleotidase domain containing 1)
- KYAT3 (kynurenine aminotransferase 3)
- MICB (MHC class I polypeptide-related sequence B)
- RARB (retinoic acid receptor beta)
- ZNF462 (zinc finger protein 462)
- KCNMA1 (potassium calcium-activated channel subfamily M alpha 1)
- PTPRD (protein tyrosine phosphatase receptor type D)
- SNURF (SNRPN upstream open reading frame)
- IREB2 (iron responsive element binding protein 2)
- DLG2 (discs large MAGUK scaffold protein 2)
- TMEM163 (transmembrane protein 163)
- RIPOR2 (RHO family interacting cell polarization regulator 2)
- VPS53 (VPS53 subunit of GARP complex)
- CALN1 (calneuron 1)
- ITGA1 (integrin subunit alpha 1)
- COL1A2 (collagen type I alpha 2 chain)
- VAT1L (vesicle amine transport 1 like)
- PPP1R14C (protein phosphatase 1 regulatory inhibitor subunit 14C)
- FBXO38 (F-box protein 38)
- ARHGEF10 (Rho guanine nucleotide exchange factor 10)
- FMO4 (flavin containing dimethylaniline monoxygenase 4)
- MARCHF5 (membrane associated ring-CH-type finger 5)
- PGBD1 (piggyBac transposable element derived 1)
- LRMDA (leucine rich melanocyte differentiation associated)
- CHRNA3 (cholinergic receptor nicotinic alpha 3 subunit)
- ADARB1 (adenosine deaminase RNA specific B1)
- ACKR3 (atypical chemokine receptor 3)
- PDZRN3 (PDZ domain containing ring finger 3)
- TRIM71 (tripartite motif containing 71)
- C15orf32 (chromosome 15 putative open reading frame 32)
- CNIH3 (cornichon family AMPA receptor auxiliary protein 3)
- NWD2 (NACHT and WD repeat domain containing 2)
- SNRPF (small nuclear ribonucleoprotein polypeptide F)
- DKK2 (dickkopf Wnt signaling pathway inhibitor 2)
- MMP15 (matrix metallopeptidase 15)
- APP (amyloid beta precursor protein)
- SLC16A10 (solute carrier family 16 member 10)
- SRP72 (signal recognition particle 72)
- PDIA4 (protein disulfide isomerase family A member 4)
- TRIM27 (tripartite motif containing 27)
- SEZ6L (seizure related 6 homolog like)
- SNTG1 (syntrophin gamma 1)
- SCAND3 (SCAN domain containing 3)
- RHBDD1 (rhomboid domain containing 1)
- KCNS3 (potassium voltage-gated channel modifier subfamily S member 3)
- ANXA2 (annexin A2)
- RAB5B (RAB5B, member RAS oncogene family)
- TBCK (TBC1 domain containing kinase)
- ADARB2 (adenosine deaminase RNA specific B2 (inactive))
- LRRC9 (leucine rich repeat containing 9)
- NTN4 (netrin 4)
- NID2 (nidogen 2)
- TMEM72 (transmembrane protein 72)
- SEMA3D (semaphorin 3D)
- ZNF28 (zinc finger protein 28)
- CBLN2 (cerebellin 2 precursor)
- WNT3 (Wnt family member 3)
- PTPRH (protein tyrosine phosphatase receptor type H)
- KANSL1 (KAT8 regulatory NSL complex subunit 1)
- IL6R (interleukin 6 receptor)
- CDRT4 (CMT1A duplicated region transcript 4)
- GTF2H4 (general transcription factor IIH subunit 4)
- HNF1B (HNF1 homeobox B)
- ITPR1 (inositol 1,4,5-trisphosphate receptor type 1)
- SOX30 (SRY-box transcription factor 30)
- SECTM1 (secreted and transmembrane 1)
- SEMA7A (semaphorin 7A (JohnMiltonHagen blood group))
- MAP3K13 (mitogen-activated protein kinase kinase kinase 13)
- ABT1 (activator of basal transcription 1)
- ZNF311 (zinc finger protein 311)
- DENND1A (DENN domain containing 1A)
- MAPT (microtubule associated protein tau)
- SEPTIN9 (septin 9)
- TRPC6 (transient receptor potential cation channel subfamily C member 6)
- GSTO2 (glutathione S-transferase omega 2)
- SYT10 (synaptotagmin 10)
- KCNH5 (potassium voltage-gated channel subfamily H member 5)
- FHIT (fragile histidine triad diadenosine triphosphatase)
- CDK2 (cyclin dependent kinase 2)
